animal gross anatomical part developmental process
Drosophila melanogaster, Gene Ontology annotations

A developmental process whose specific outcome is the progression of a gross anatomical part of an animal over time from an initial condition to a later condition.

Identifier: GO:0160108
Parent terms: is a anatomical structure development
Child terms with annotated genes: larval development (164); instar larval or pupal development (548); immune system development (43); ectoderm development (16); nervous system development (1052); central nervous system development (296); ventral midline development (9); stomatogastric nervous system development (2); peripheral nervous system development (54); progression of morphogenetic furrow involved in compound eye morphogenesis (8); notum development (9); analia development (6); endoderm development (7); anterior midgut development (4); posterior midgut development (1); mesoderm development (95); digestive tract mesoderm development (5); metamorphosis (477); epidermis development (65); embryo development ending in birth or egg hatching (176); mushroom body development (74); spinal cord development (2); ventral spinal cord development (1); nerve development (8); endocrine system development (5); exocrine system development (95); chitin-based cuticle development (183); tissue regeneration (22); central complex development (10); compound eye corneal lens development (3); antennal joint development (5); mesectoderm development (6); animal organ development (1174); digestive tract development (111); appendage development (345); sensory system development (379); digestive system development (111); head development (150); epithelium development (570); pharynx development (1); mesenchyme development (13); muscle tissue development (14); respiratory system development (274); muscle structure development (226); renal system development (73); circulatory system development (101)
Aspect: biological process
Further genes annotated only to more specific terms: 2087
Evidence codes: IEA electronic annotation

Genes annotated directly: involved in, IEA (114):
- hbn (homeobrain)
- side-VII (sidestep VII)
- Mef2 (Myocyte enhancer factor 2)
- NFAT (NFAT nuclear factor)
- Plzf (Promyelocytic leukemia zinc finger)
- dock (dreadlocks)
- rn (rotund)
- Cul3 (Cullin 3)
- vap (vacuolar peduncle)
- Tm1 (Tropomyosin 1)
- Khc (Kinesin heavy chain)
- trio (trio)
- side-V (sidestep V)
- betaTub56D (beta-Tubulin at 56D)
- sqz (squeeze)
- Cf2 (Chorion factor 2)
- sl (small wing)
- wrapper (wrapper)
- Lrp4 (LDL receptor related protein 4)
- Vav (Vav guanine nucleotide exchange factor)
- side (sidestep)
- Pph13 (PvuII-PstI homology 13)
- bt (bent)
- al (aristaless)
- CG15312 (uncharacterized protein)
- org-1 (optomotor-blind-related-gene-1)
- cta (concertina)
- ich (ichor)
- ed (echinoid)
- CASK (CASK)
- knrl (knirps-like)
- eg (eagle)
- Smurf (SMAD specific E3 ubiquitin protein ligase)
- Zpr1 (Zpr1)
- CG3328 (uncharacterized protein)
- CG15725 (uncharacterized protein)
- Tm2 (Tropomyosin 2)
- unc-119 (unc-119)
- CG33543 (uncharacterized protein)
- Rel (Relish)
- CG7166 (uncharacterized protein)
- MnM (myomesin and myosin binding protein)
- Stat92E (Signal-transducer and activator of transcription protein at 92E)
- Galphaq (G protein alpha subunit q)
- arr (arrow)
- Sema1a (Semaphorin 1a)
- Galphas (G protein alpha subunit s)
- sim (single-minded)
- bi (bifid)
- Cp190 (Centrosomal protein 190kD)
- Crk (Crk oncogene)
- byn (brachyenteron)
- Idgf4 (Imaginal disc growth factor 4)
- Strn-Mlck (Stretchin-Mlck)
- hb (hunchback)
- CG17760 (uncharacterized protein)
- klg (klingon)
- slpr (slipper)
- PlexB (Plexin B)
- Rab23 (Rab23)
- CG31365 (uncharacterized protein)
- PlexA (Plexin A)
- p53 (p53)
- sog (short gastrulation)
- hh (hedgehog)
- Hsp60C (Heat shock protein 60C)
- sdt (stardust)
- betaTub97EF (beta-Tubulin at 97EF)
- Sec5 (Secretory 5)
- Pdk1 (Phosphoinositide-dependent kinase 1)
- CG30054 (uncharacterized protein)
- Camta (Calmodulin-binding transcription activator)
- ago (archipelago)
- drm (drumstick)
- Doc2 (Dorsocross2)
- side-VI (sidestep VI)
- Dcr-1 (Dicer-1)
- Dark (Death-associated APAF1-related killer)
- CG17839 (uncharacterized protein)
- zormin (zormin)
- Msp300 (Muscle-specific protein 300 kDa)
- drk (downstream of receptor kinase)
- H15 (H15)
- kn (knot)
- side-IV (sidestep IV)
- Idgf1 (Imaginal disc growth factor 1)
- Su(var)3-3 (Suppressor of variegation 3-3)
- kst (karst)
- Dif (Dorsal-related immunity factor)
- Actn (alpha actinin)
- betaTub85D (beta-Tubulin at 85D)
- Doc1 (Dorsocross1)
- CG12071 (uncharacterized protein)
- Galphaf (G protein alpha subunit f)
- Idgf5 (Imaginal disc growth factor 5)
- ken (ken and barbie)
- chp (chaoptin)
- fred (friend of echinoid)
- kni (knirps)
- Doc3 (Dorsocross3)
- Pkg21D (Protein kinase, cGMP-dependent at 21D)
- betaTub60D (beta-Tubulin at 60D)
- Duox (Dual oxidase)
- hbs (hibris)
- CG34353 (uncharacterized protein)
- Med (Medea)
- erm (earmuff)
- mgl (Megalin)
- sns (sticks and stones)
- mid (midline)
- fipi (factor of interpulse interval)
- shot (short stop)
- Idgf2 (Imaginal disc growth factor 2)
- for (foraging)
